Signature: Embryo_Heim07_1515genes
Species: Homo sapiens
Database: GeneSigDB
Description: Supplementary Table 3
Tissue: Embryo
Study organism: Human
Platform: affy_U133Plus2
Source paper: PMID 17880687, TableS31

Genes (1056):
ASRGL1, TUFT1, MRAS, CCDC136, FAM124B, RP11-132A1.4, PDLIM2, NBPF20, RP11-887P2.1, TLK1, HOXB5, MACF1, RP5-1024G6.5, SHB, DCPS, NHS, KAT7, PROK2, ARV1, SLC10A3, RFLNB, PNPLA3, ADAM1A, CTC-547D20.1, PDZD2,
ADM, HOXB1, CLDN7, HES1, RASA3, RBM39, SLC5A3, RPRM, UST, PPP6R3, TRPS1, CD44, TFAP2A, CLIP2, SEPTIN3, RBM20, GALR2, MECOM, TIAM1, TET1, ZSCAN10, CPT1A, PTBP2, TOB1, MDK,
CLDN10, RP11-357H14.12, RESF1, DUSP5, KCNN2, ENPP1, GOLGA8A, BEND7, HOXD4, KCNN4, ZNF488, FRAT2, PLPP6, MYRFL, FAM110B, PPT2, ADGRA2, ENO3, TSPYL2, TEK, TECPR1, STK17A, CGN, GLT1D1, ENC1,
MEIS2, SYNJ1, FANCA, JADE3, H2AC25, NATD1, RTL5, MAFF, HTR7P1, ST3GAL1, WNT5B, MOB3B, SNORD80, RP11-154H23.1, RFFL, NIBAN2, AC058791.2, VSNL1, SLIT2, PGPEP1, USP36, PRRT3, REC8, SNORA48, ADA,
RP11-143E21.7, LAMB1, MYLIP, CYP26B1, ZNF503, AC124303.3, PPP1R1A, CHST4, SLC26A6, CDK18, RIMS3, ADCY3, NKX3-2, PCBP2, AC116614.1, BEND3, PIM2, GREM2, PLXDC2, TTC39C, FZD7, PLP1, TBC1D1, NMU, SLC35F6,
PYCR2, ERI1, DSP, SIPA1L2, HOXA5, COL6A2, PREX2, DZIP1L, CLIP1, TLCD4, RASGRP2, ZFP69B, RGS3, HOXA1, AC009336.23, RASL12, GNG4, ZMIZ1, DUSP7, CAPN15, FGF2, KIFAP3, MAPK12, RPS6KA2, SPTAN1,
KLHL29, MRPS6, GPM6B, CDX2, THSD7A, FLNC, PPP1R13B, TLL2, DDX17, RP11-285F7.2, PPIA, ADAMTS1, SLC7A5, ARHGAP26, AC110814.1, S100A10, DCAF1, PRDM14, SH3PXD2A, RFX3, FLRT2, WIPF3, SLC16A9, JADE1, OAZ2,
KCNJ4, ICA1L, TRPM3, TNS3, ZBTB3, DAGLB, PCNX2, ZNF281, EPHA2, RAB12, DNM1L, NAV1, ZNF704, TMT1A, DAB1, ITGA4, PIP4P2, RHBDL3, GNAO1, RARB, SHC1, LCA5, CDK17, TNFSF11, TUBA4A,
CNTN2, PMAIP1, SNORA63, COTL1, SERTAD4, CLEC4D, MATR3, RFPL1S, SPOP, C1orf94, KDM4A, SERTAD4-AS1, OLFM1, AHCYL2, SHROOM2, DIDO1, HDAC9, COL27A1, ATP6V0A4, VENTX, TSPAN12, SLC44A1, TRIM14, L1CAM, B3GNT5,
PRICKLE1, HMCN1, IGSF9, IFIT5, CSMD2, TSR1, PCDHAC2, HNRNPH3, RET, ICMT, HOTAIRM1, AIFM2, MIDEAS, CDC42EP3, RP11-403C10.2, BTG3, FAM13A, TCERG1L, POLE, IQGAP2, IL4R, U7, AC104066.1, TGIF1, ITIH5,
SP8, PRAC2, ZNF141, AC126775.1, NRIP1, TMEM38B, DPYSL3, PRXL2A, TERF1, LIN7B, BACH2, TMEM266, RP5-862P8.2, ZFHX3, NEURL2, TPRA1, TCF7L1, KLK13, PLCG2, TMEM131L, DGKQ, NAALAD2, WNT3, PLXNA1, METRN,
COL22A1, FAM174B, AP3B2, LTBP3, RABGAP1L, CORO2A, RNF24, SGCE, CDS1, SATB1, ANKRD16, AGL, GLRB, VPS13A, TCF12, FASN, ATOSB, AC012215.1, AL603926.3, SPATA13, SNHG12, GAS2L1, SLC15A2, LRRFIP1, AMOTL2,
PRSS1, COL4A1, RHPN2, TOX, INAVA, TMEM43, EFS, BRI3, ZNF436, CDC14B, PEX5L, NANOS1, B3GAT1, RP1-63G5.7, RASL11B, PLEKHA5, APBA2, FLNB, GATA3, KLRG2, NEFH, OR2A9P, AP1S2, PALS2, TAGAP,
BAALC, DHRS3, HABP4, TEFM, ABCA1, HTRA1, CHRM3, RCAN3, RP11-551L14.1, ABTB3, CDK6, CRLF1, KDR, CACNA2D3, TNRC18, PDGFRB, MAML2, PPP1R15A, B3GNT2, ETS1, GNG3, USP25, FOXP1, MGST2, NEAT1,
NUP107, GDNF, AKNA, PBX1, RASD1, CRABP2, TLR3, HCN4, AL445670.1, HSD17B11, TOX2, PALM2AKAP2, TRAF4, HK2, RP11-548B3.3, CLK1, WDR90, MACC1, DACH1, MTARC2, NR2F6, MICAL1, NASP, ROR1, SMAGP,
IFITM1, LEFTY2, LYPD1, INA, ABCD1, NIP7, PDE10A, GOLGA1, ZNF767P, ANKRD6, C14orf132, RPS6, SKIDA1, CBX4, LEMD1, KCNE3, VEPH1, KLHL24, SETD9, NR6A1, PHYHD1, CBX3, MERTK, STRA6, SLC25A29,
FEZ1, AC090937.2, PKIG, KLF3, PURA, PLEKHG4B, MYO5B, CYCS, SURF6, BCL2L1, LRRK1, LMO3, MINDY2, HUNK, TMEM178A, PAXBP1, INHBB, CAVIN3, CNTNAP2, MDM2, TNFRSF8, MED13L, SNRPN, NPHP4, LIMK2,
PRUNE2, RP11-69I8.2, SIPA1L1, LFNG, ATP1B1, CHDH, ZNF721, HNRNPU, MID1, ZNF823, LGR4, AL133167.1, WDR44, HNRNPA1, LRRN1, MYOM2, KLF7, AK4, PIK3C2B, PLXNA2, CA2, MIR205, CLDN2, VCL, CCDC69,
NID1, EPB41L1, WSCD1, RTN4, GALNT14, GCNT2, AC114772.1, CTH, KCNQ2, Z83851.1, BAMBI, FAM124A, DHX32, SMAD6, SYT13, NODAL, CA11, CEBPD, SULT1A4, KCNG1, IFT22, RAB38, CPEB4, SLC10A4, VAX2,
VAT1, B3GALT5, THY1, ACKR3, TRIM45, TMEM135, SMAD9, LIMCH1, SCML1, ACSL3, CTBP2, VAV3, EBF3, CKMT1A, AOX1, MIR367, ZNF814, ITPR2, ERCC4, M6PR, MTCL1, TAGLN3, TMEM88, DLX5, TAFA4,
GNG2, HOXB4, CDH9, NPPB, TNC, CFTR, PREX1, FGD4, ATOH8, RPP40, SCG2, DEPTOR, WDFY1, TCEAL3, KIF1A, LRRC4, TSPAN18, SKIL, HECA, PEG10, SMPDL3B, THEMIS2, TACC2, KLHL7, FOXP4,
RAPH1, SUSD3, PRTG, LPP, ZSCAN2, TOX3, TRIB2, GLI2, ABCG2, ERBB2, ZKSCAN7, ABCB8, CSTF2T, PEAR1, HOXD3, CTAGE8, FNDC5, PLAGL1, CREB3L1, KCNQ4, ST8SIA3, GINS4, MRAP2, CIRBP, IGDCC4,
BOK, ZBTB46, MAGI2, RUNX1T1, CADM3, SHD, AC133637.1, KLF13, NFIA, VPS37B, NR3C1, FOXO4, KLHL4, COCH, LAMC2, NRK, TENM4, GFPT2, SMAD7, Y_RNA, ARHGEF5, CPLX2, CYP1B1, SHISA3, RAB15,
DACT3, GAD1, TENT5A, EIF3B, PSTK, TBC1D8, RNASET2, HS3ST3B1, MCHR1, SKAP2, EPHA1, ANOS1, PYCARD, AHSP, ANXA11, SPP1, AC068587.3, CD200, GHR, PRKCH, GRB14, PLPP3, MRS2, TPM4, HOXB13,
LDLRAD4, ACOX1, FGD5, AC002472.8, SLC16A2, NLGN4X, CHST6, PDGFRA, ARHGAP23, TMEM158, RHBDD2, AC006445.1, BCOR, DBNDD1, PHLDA2, GPC6, SULT1A2, WFIKKN1, GALNT2, ESYT3, PLEKHO2, SULF1, DMRT1, TRAPPC10, ING5,
SEMA6D, SMIM43, MMRN2, MIR1182, DLX2, HSP90B1, HOXA2, CYP26A1, TRH, FOS, RIMKLB, GAS7, NEURL3, SEL1L3, MEIS1, TAF5L, PDLIM1, AMIGO2, PPM1L, GPRC5A, MPC2, PRKCQ, TSHZ1, PHKA1, SPRED2,
SYNE2, TLCD3A, RP11-82L18.2, RHOU, CA5BP1, HSPB8, RAB3GAP2, POU3F1, KDM2B, APBB2, KHNYN, SH3BGRL2, TBX3, SHC3, ENTREP1, COL6A1, SETD4, CORO6, AC078802.1, HOMER3, SOCS3, OGG1, AC005062.2, EPB41L2, HAS3,
HOXB3, SLC29A1, MPP2, RAP2C, PTGR3, TMEM59L, SEPHS1, ERBB3, SVIL, SEC24D, ZFR2, BTG2, CALD1, RBP1, RBM25, PLPP4, KMT5A, POU2F1, SNORA16A, RASSF8, RP11-25K19.1, ACSL4, PLIN2, PLEKHA2, AL356356.1,
FBLIM1, RTKN, TMEM132B, LRRC8A, F2RL1, CCDC85B, SF1, RGMB, PDK1, AP000459.4, MIAT, ZNF367, TBC1D16, ELF4, LPIN1, PHACTR2, PTPRG, DDX25, HPCAL1, AC135352.2, CSRNP1, SUN2, ARID5A, ADAM23, STK36,
C2CD2, CEP70, AP002478.2, ARHGAP29, SERPINB6, NCAM1, ZIC2, TMEM63A, SNAPC1, LNX1, ZFAND3, NTM, PDGFB, FABP7, PLEKHA6, GCFC2, FAM110D, ALS2, ATOSA, NUCLEOLIN, FZD10, ZMYND8, DCX, MPZL3, DNAJB5,
RP11-834C11.4, TRIO, HOXA3, SNORD50B, CXCL14, PDZD4, AK4P3, CAMK2N1, RHBDF2, DOCK6, FBLN1, C6orf141, SPRY4, ADAMTSL4, RNF152, CHN2, FHL2, SCD, CRIPTO3, FKBP5, HEG1, SOX3, RIC8B, SFRP2, CLDN6,
SERPINB9, EPB41L4B, SIPA1, FNBP1, TMEM200B, BLNK, RP11-252M21.1, EVA1C, SHANK2, WDR86, MIR17HG, EME2, REEP6, WNT5A, DUSP10, MARCHF4, NDRG2, MAP3K5, INO80D, TNFRSF21, SAMD4A, ISYNA1, DUSP9, DPPA3, RNF114,
HNF1B, FOXN4, CCNDBP1, ZNF101, AQP11, AXIN2, LARP1B, MARVELD3, CCND3, FAM20C, EPHB3, TEAD4, TJP2, KAZN, SAMHD1, BCL6, TMPRSS2, FZD5, HOXC4, CHRNA5, AL844908.5, TMEM74, AC007383.3, ZC3H12C, BCL2L14,
RND1, MAPKAPK2, PABPC1L, TFPI, DYNC1I1, MID1IP1, MTSS1, ACKR1, LRP8, PLEKHB1, RAB11FIP1, MSX2, MIR135A2, IRX2, LHFPL4, ENPP2, SYTL2, TIGD1, LRATD2, TMEM108, VIM, PPM1D, PPP2R3A, MIR9-2, SERTM1,
VAT1L, YAF2, PTPRU, SERPIND1, SIN3A, TMEM41B, SLC1A6, LRRC34, SLC16A5, URGCP, AKAP7, HLA-DPB2, MYO5C, TIMP3, MIR22HG, TYMS, CCKBR, SOCS2, CCNE2, NRP2, RARA, AC009336.24, PPFIBP2, ASNS, PANX1,
PKP2, DDX31, BMP4, RIPOR3, ID2, RBMS1, CALB1, EIF4B, PTPRZ1, AMOTL1, RAB3B, HNRNPD, NR2C1, NINL, SERTAD2, FUT1, KLHDC7A, HSD17B6, RNF187, LRMDA, TCF7, LRRN2, LMCD1, CERKL, ARHGAP44,
PROSER2, BLVRA, FXYD6, AC087269.1, HAPLN4, LRAT, MALAT1, RARG, HSPA13, RP4-792G4.2, PHC1, GSE1, ZNF703, DRAXIN, PLAG1, DACT1, NRP1, GALNT12, FAM3A, VASN, KIF21B, CCDC85C, MMP15, PROM1, SEMA3A,
HAS2, MTAP, EPB41, RBFOX3, SNORA44, KANSL3, PCED1B, FJX1, MEGF10, ZNF436-AS1, GULP1, SLC37A1, FAM107B, CNTNAP3B, IER5L, GABBR1, KLF4, SEMA4D, RMST, GREB1L, THSD4, ELOVL6, GLS2, EGFR, IL6ST,
HMOX1, TMEM132E, IGSF5, ZNF503-AS2, SLC22A23, RPP25, PRIMA1, SHISA2, IGFBP6, KIF26B, PITPNC1, ETV6, ZNF740, FAXC, THNSL1, ANKRD18A, DPP6, SLC25A20, AFG3L1P, ZNF398, ACVR2B, FBN3, METTL8, SH3BP4, SLC13A3,
SNX10, EOMES, TNFRSF25, NIPAL3, RARRES2, EPCAM, DLC1, OLIG1, CTC-358I24.1, SHFL, GABRB2, KAT2B, DOCK5, TTC13, CNR1, CDKN1B, HESX1, NBPF15, RP11-168O16.1, RP11-129K20.2, BMF, PCDH19, TENT5B, RBPJ, NUDT4,
IFI16, AAK1, RP11-292F9.2, ITGB8, RIN2, AC009336.21, DCLK1, TPTE, EMILIN2, HTR1D, JPH1, GRTP1, BRINP1, FOXO6, SNORA70, ATP5F1E, AFF3, MYCT1, KCTD20, CTHRC1, NUAK1, PRSS23, PTPRO, PCDH17, KIZ,
TMEM200A, APOBEC3G, CARD10, COL9A3, CYP1A1, ITPK1, AMER2, HIVEP3, ZCCHC10, CBX7, ZNF775, POLR3G, PLP2, RDH13, AL450992.2, ARHGAP8, SULT1A1, RYR2, EDN1, MARVELD2, GSDME, TAF15, RBM47, FOXA3, PARP8,
ZNF639, CDADC1, SRD5A3, MYD88, DIRAS3, PCDH11X
